inclusion body myopathy with early-onset Paget disease with or without frontotemporal dementia 2
Homo sapiens, GenCC gene-disease validity submissions

Identifier: MONDO:0014178

Genes (1):
- HNRNPA2B1 (heterogeneous nuclear ribonucleoprotein A2/B1): limited (autosomal dominant, Ambry Genetics); moderate (autosomal dominant, ClinGen) PMID:16157593 PMID:22574288; strong (autosomal dominant, Labcorp Genetics (formerly Invitae)) PMID:22091729 PMID:23455423
